regulation of macrophage migration
Homo sapiens, Harmonizome dataset GO Biological Process Annotations 2023

Link: http://amigo.geneontology.org/amigo/term/GO_1905521
Set type: biological process
Association: gene-biological process associations from curated gene annotations
Measurement: association by literature curation

Genes (9):
CX3CR1, MTUS1, P2RY12, CD200R1, EMILIN1, CD81, PTK2B, CSF1, CD200
